Organism: Homo sapiens
Source: Harmonizome dataset DisGeNET Gene-Disease Associations
Set type: disease
Association: gene-disease associations curated from genetic association studies
Measurement: genetic association by data aggregation from genome-wide association and other genetic association studies

Genes (228):
TGFB2, SFTPD, SLCO6A1, DRD4, PIGW, TEK, TIMP2, CDH15, DISP1, EPAS1, AGT, ACTA2, ERN1, SLC6A3, SETD5, MKI67, WNT4, RAP1B, TBX2, CHRNG, IL10, EFEMP2, DES, CRP, GATA6,
HCCS, HOXD13, AGTR1, TCF7L2, RAC1, CD79A, EFNB1, GPI, INSR, MMP2, AXIN2, AGER, ANGPT1, RIPPLY2, ARID1A, FSTL1, CAV1, HDAC4, RSPO2, TGFA, IL4, WNT11, ASAH2, FRAS1, LLGL1,
CCL2, UROD, SH2B1, FGF18, NRG1, PGAP3, FZD2, CCN2, PCNA, SFTPA2, MESP2, LRP2, TUBA1B, KCNA1, ROBO4, DPF2, MYL2, MYOD1, GDF5, CYP2E1, NR2F2, TF, CD96, GPC4, SDHA,
EPHB4, FGF7, NR2F1, ITGA6, TM7SF2, AFP, FREM2, RHOA, SOX4, SMARCB1, HLX, FREM1, TBX1, EPO, NOS3, KMT2A, LCN2, PIM1, XIRP2, TRAIP, STARD8, FOXF1, CHDH, SMARCC2, IGF1R,
RARB, DLL3, SFTPC, NOSIP, VEGFA, ACE, CHD2, ITGA8, KIF7, HOXB9, SFTPA1, ENG, RPS28, LHCGR, ZFPM2, PBX1, KMT2D, TRRAP, KDM6A, SLC11A2, WT1, ARID1B, FOXC1, STRA6, EGF,
ABL1, NEIL2, MCTP2, SMAD2, CASR, EGLN3, CHMP2B, DMRT1, FLNA, EDN1, FGF10, LETM1, ELF3, PJA1, SIN3A, PMM2, DIS3L2, FOXA2, NR4A3, PORCN, RAD21, PIGN, TBX5, IGF2R, ALDH1A2,
ESR1, CDK8, SMC1A, EDNRB, TWIST1, GSTM1, SMARCA4, EMILIN1, NFATC2, GSTK1, MIF, MYRF, ECE1, ZEB2, TRPC6, COL1A1, NR3C1, CD44, EDNRA, NDUFB11, NDST1, GJB2, UTP23, ACTB, SUFU,
SMARCE1, LEP, ELN, DACT1, GATA4, EFNB2, ARID2, STAT3, COX7B, FBLN5, AQP6, RAP1A, NSD2, FGFRL1, GFER, SFTPB, EDIL3, MEF2A, SLC2A10, SOX7, POGZ, GLI3, MTOR, NAT2, TRPS1,
FBN1, GPC3, KCNQ4, HDAC8, DYNLT2, AKT1, KCNQ5, KIF22, TNF, HES7, SLIT3, SPP1, ARRDC4, LFNG, NIPBL, TCF4, DHCR7, NELFA, CRISPLD2, SMC3, SOX11, KIAA0586, RGMA, TBX4, DSEL,
BMPR2, FOXC2, RPS19

Set: Congenital Diaphragmatic Hernia
A diaphragm disease characterized by the lack of development of all or part of the diaphragm, which results in an abnormal opening that allows the stomach and intestines to move into the chest cavity and crowd the heart and lungs. (Human Disease Ontology, DOID_3827)
Link: https://www.disgenet.org/browser/0/1/0/C0235833
